Gene list: Decreased Circulating Phosphate Level MP:0000198
Species: Mus musculus
Database: Enrichr library MGI Mammalian Phenotype Level 4 2024
Set type: genes associated with a phenotype
Resource: http://www.informatics.jax.org/

Genes (79):
Minar2, Lypd6b, Cc2d1b, Olig1, Vangl2, Ftsj1, Dytn, Raver2, Aspn, Nherf1, Fgb, Drg2, Rasa1, Men1, Fsd2, Cyp2r1, Gna11, Slc34a1, Svep1, Nos3, Dmp1, Skor1, Slc5a2, Hlcs, Ascc3,
Kcnk1, Prss2, Micos13, Scube3, Gng12, Slc20a2, Casr, Trpm6, Jup, Csf1, Gnas, Prkab1, Srek1, Cfb, Umod, Phex, Jak1, Chd3, Septin3, Cdkl2, Fads3, Vegfb, Nsrp1, Cyp27a1, Trpv5,
Fbxo10, Cyp17a1, Actl6a, Atp6v1h, Fgf23, Insyn2b, Aoc1, Vdr, Trap1, Rnf166, Dpp9, Slc34a2, Gcm2, P3h3, Traf6, Calcoco1, Selenbp1, Srpx2, Sema3e, Cyp27b1, Fam20c, Arhgap23, Surf4, CYP2AB1P, Enpp1,
Slc47a1, Syt7, GULOP, Ly6g6d
